Set: CYP3A7
Species: Homo sapiens
Database: Harmonizome dataset Pathway Commons Protein-Protein Interactions
Description: cytochrome P450, family 3, subfamily A, polypeptide 7. This gene encodes a member of the cytochrome P450 superfamily of enzymes, which participate in drug metabolism and the synthesis of cholesterol, steroids and other lipids. This enzyme hydroxylates testosterone and dehydroepiandrosterone 3-sulphate, which is involved in the formation of estriol during pregnancy. This gene is part of a cluster of related genes on chromosome 7q21.1. Naturally-occurring readthrough transcription occurs between this gene and the downstream CYP3A51P pseudogene and is represented by GeneID:100861540. [provided by RefSeq, Jan 2015] (NCBI Entrez Gene Database, 1551)
Link: http://www.ncbi.nlm.nih.gov/gene/1551
Set type: interacting protein
Association: protein-protein associations from low-throughput or high-throughput protein-protein interaction data
Measurement: association by data aggregation

Genes (1):
E2F1
